# positive regulation of transcription of nucleolar large rRNA by RNA polymerase I

Organism: Homo sapiens
Source: miEAA, miRPathDB GO Biological process mature

microRNAs (5):
hsa-miR-615-3p, hsa-miR-16-5p, hsa-miR-139-5p, hsa-miR-744-5p, hsa-miR-125a-5p
